# MP:0011939 increased food intake

Organism: Mus musculus
Source: Enrichr library MGI Mammalian Phenotype 2017
Set type: genes associated with a phenotype

Genes (72):
- a (nonagouti)
- Ace (angiotensin I converting enzyme)
- Acer1 (alkaline ceramidase 1)
- Adipor2 (adiponectin receptor 2)
- Agpat2 (1-acylglycerol-3-phosphate O-acyltransferase 2)
- Agrp (agouti related neuropeptide)
- Aldh3a2 (aldehyde dehydrogenase family 3, subfamily A2)
- Alms1 (ALMS1, centrosome and basal body associated)
- Apoa4 (apolipoprotein A-IV)
- Apoe (apolipoprotein E)
- Arid5b (AT-rich interaction domain 5B)
- Atm (ataxia telangiectasia mutated)
- Bbs1 (Bardet-Biedl syndrome 1)
- Bbs7 (Bardet-Biedl syndrome 7)
- Bcat2 (branched chain aminotransferase 2, mitochondrial)
- Becn2 (beclin 2)
- Brs3 (bombesin-like receptor 3)
- Bscl2 (BSCL2 lipid droplet biogenesis associated, seipin)
- C1qtnf9 (C1q and tumor necrosis factor related protein 9)
- Cav1 (caveolin 1, caveolae protein)
- Ccdc80 (coiled-coil domain containing 80)
- Cckbr (cholecystokinin B receptor)
- Cdo1 (cysteine dioxygenase 1, cytosolic)
- Cebpa (CCAAT/enhancer binding protein alpha)
- Cidec (cell death-inducing DFFA-like effector c)
- Csf2 (colony stimulating factor 2 (granulocyte-macrophage))
- Cyb5r4 (cytochrome b5 reductase 4)
- CYP4F12
- Drd2 (dopamine receptor D2)
- Fmo5 (flavin containing monooxygenase 5)
- Fto (FTO alpha-ketoglutarate dependent dioxygenase)
- Gdf15 (growth differentiation factor 15)
- Gfra2 (glial cell line derived neurotrophic factor family receptor alpha 2)
- Ghr (growth hormone receptor)
- Gnas (GNAS complex locus)
- Gpr26 (G protein-coupled receptor 26)
- Gpr50 (G-protein-coupled receptor 50)
- Hif1an (hypoxia-inducible factor 1, alpha subunit inhibitor)
- Hrh1 (histamine receptor H1)
- Hsd11b1 (hydroxysteroid 11-beta dehydrogenase 1)
- Htr2c (5-hydroxytryptamine (serotonin) receptor 2C)
- INS
- Lep (leptin)
- Lepr (leptin receptor)
- Lipa (lipase A, lysosomal acid type)
- Lmtk3 (lemur tyrosine kinase 3)
- Mchr1 (melanin-concentrating hormone receptor 1)
- Mstn (myostatin)
- Myo7a (myosin VIIA)
- Ncor1 (nuclear receptor co-repressor 1)
- Nos2 (nitric oxide synthase 2, inducible)
- Npy6r (neuropeptide Y receptor Y6)
- Nr1h4 (nuclear receptor subfamily 1, group H, member 4)
- Osmr (oncostatin M receptor)
- Plin1 (perilipin 1)
- Pomc (pro-opiomelanocortin-alpha)
- Rai1 (retinoic acid induced 1)
- Sirt1 (sirtuin 1)
- Sirt7 (sirtuin 7)
- Slc25a25 (solute carrier family 25 (mitochondrial carrier, phosphate carrier), member 25)
- Slc5a2 (solute carrier family 5 (sodium/glucose cotransporter), member 2)
- Slurp1 (secreted Ly6/Plaur domain containing 1)
- Snap25 (synaptosomal-associated protein 25)
- Sqstm1 (sequestosome 1)
- Tgfb1 (transforming growth factor, beta 1)
- THUMPD3-AS1
- Tlr2 (toll-like receptor 2)
- Tnks (tankyrase, TRF1-interacting ankyrin-related ADP-ribose polymerase)
- Umod (uromodulin)
- Unc5c (unc-5 netrin receptor C)
- Vegfd (vascular endothelial growth factor D)
- Zeb1 (zinc finger E-box binding homeobox 1)
